# Reduced Fertility MP:0001921

Organism: Mus musculus
Source: Enrichr library MGI Mammalian Phenotype Level 4 2024
Set type: genes associated with a phenotype
Resource: http://www.informatics.jax.org/

Genes (150):
Abcd1 Abl2 Acbd5 Acd Acox1 Adcyap1 Agtpbp1 Aire Akap13 Ano5 Aprt Aqp2 Ar Arb2a Arhgap1 Arsb Atxn2 B3gnt5 Bckdk Brip1 Cacna1a Cacna2d2 Cacnb4 Cav1 Cdc14b
Cdk5rap2 Celsr1 Cfb Chd7 CHRFAM7A Clcn1 Clcn3 Cntnap1 Col4a1 Cpe Csf1 Csf2 Cux1 Ddr2 Dio3 Dmd Dnah11 Drd2 E2f4 Edaradd Efemp1 En2 Fancc Fbn2 Fech
Fign Gabre Gata6 Glb1 Gnaz Gpd2 Grm1 Hcst Hdac2 HLA-DQB1 Hmmr Htr2b Il1rn Rif1 Kat6a Kit Kitl Knstrn Large1 Lats1 Lfng Lig4 Lin28a Lmtk3 Lrp4
Maf1 Map1b Mapk8ip2 Mc4r Mcoln3 Mecom Mex3b Mitf Mmp9 Myo6 Nat1 Ncald Nfkb2 Nherf1 Nkd1 Nkx1-1 Nlrp3 Npc1 Npepps Npr2 Npr3 Nrp2 Otog Otx2 Pacsin1
Pcsk1 Pex7 Pitx3 Pole4 Polr3h Pou4f3 Ppard Pparg Prkra Prl3d1 Pttg1 Rcan1 Relb Rhobtb3 Rpl38 Rxfp1 Scn1a Scyl1 Sf3b1 Sgta Sh2b1 Shank1 Slc34a1 Slc6a5 Smad1
Smad5 Smpd3 Sppl3 Stk39 Stub1 Surf1 Tbx15 Tert Thbs1 Thra THUMPD3-AS1 Tinf2 Tk1 Tkt Tnfsf11 Tns2 Trim32 Trp73 Tshr Tubb2b Tyrobp Ube3b Vegfa Wdr62 Zic3
